GO Biological Process Annotations 2023
Organism: Homo sapiens
Source: Harmonizome
curated annotations of genes with biological processes

Golgi vesicle prefusion complex stabilization: COG4
  The binding of specific proteins to the t-SNARE/v-SNARE/SNAP25 complex, by which the Golgi vesicle prefusion complex is stabilized. (Gene Ontology, GO_0048213)
response to thyrotropin-releasing hormone: TSHR
HRI-mediated signaling: ATF4, EIF2AK2, OMA1
determination of affect: SHANK1
  Any process in which an emotional response is associated with a particular sensory stimulation. (Gene Ontology, GO_0050894)
positive regulation of amine transport: ACE2, GRK2, KCNB1, SLC18A3, STX1A
  Any process that activates, maintains or increases the frequency, rate or extent of the directed movement of amines into, out of or within a cell, or between cells, by means of some agent such as a transporter or pore. (Gene Ontology, GO_0051954)
protein-FAD linkage: SDHAF2
  The formation of a linkage between a protein amino acid and flavin-adenine dinucleotide (FAD). (Gene Ontology, GO_0018293)
articular cartilage development: EPYC, OGN, OPTC
mitochondrial tRNA 3'-trailer cleavage, endonucleolytic: ELAC2
  Endonucleolytic cleavage of the 3'-end of the pre-tRNA as part of the process of generating the mature 3'-end of the tRNA in the mitochondrion. (Gene Ontology, GO_0072684)
lateral inhibition: DLL1, TM2D3
  Signaling between cells of equivalent developmental potential that results in these cells adopting different developmental fates. An example is the suppression by cells with a particular fate of the adoption of the same fate by surrounding cells. (Gene Ontology, GO_0046331)
trigeminal nerve morphogenesis: PLXNA3
B cell lineage commitment: SLAMF8, TCF3
  The process in which a lymphoid progenitor cell becomes committed to become any type of B cell. (Gene Ontology, GO_0002326)
peroxisome membrane biogenesis: PEX16
  The process in which a peroxisome membrane is synthesized, aggregates, and bonds together. (Gene Ontology, GO_0016557)
pyrimidine nucleoside salvage: TK1, UCKL1
  Any process that generates a pyrimidine nucleoside, one of a family of organic molecules consisting of a pyrimidine base covalently bonded to a sugar ribose, from derivatives of it, without de novo synthesis. (Gene Ontology, GO_0043097)
regulation of ERK5 cascade: ALKAL1, ALKAL2
fumarate metabolic process: FH
  The chemical reactions and pathways involving fumarate, the anion of trans-1,2-ethenedicarboxylic acid, the diastereoisomer of maleate. It is a key intermediate in metabolism and is formed in the TCA cycle from succinate and converted into malate. (Gene Ontology, GO_0006106)
cholecystokinin signaling pathway: CCKAR, CCKBR
  The series of molecular signals generated as a consequence of cholecystokinin binding to a receptor on the surface of the cell, and proceeding with the activated receptor transmitting the signal to a heterotrimeric G-protein complex to initiate a change in cell activity. Ends with regulation of a downstream cellular process, e.g. transcription. (Gene Ontology, GO_0038188)
peptidyl-glutamic acid carboxylation: GGCX, VKORC1, VKORC1L1
  The gamma-carboxylation of peptidyl-glutamic acid; catalyzed by the vitamin K dependent gamma-glutamyl carboxylase. (Gene Ontology, GO_0017187)
posterior mesonephric tubule development: OXSR1, WT1
  The progression of the posterior mesonephric tubule over time, from its initial formation to the mature structure. The posterior mesonephric tubule is an epithelial tube that is part of the mesonephros. (Gene Ontology, GO_0072166)
sulfide oxidation: SLC25A10, SQOR, TSTD1
  The chemical reactions and pathways resulting in the conversion of sulfide to elemental sulfur in a higher oxidation state, or to sulfite or sulfate. (Gene Ontology, GO_0019418)
glycolipid catabolic process: FUCA1, GLA, NAGA, PNLIPRP2
  The chemical reactions and pathways resulting in the breakdown of glycolipid, a class of 1,2-di-O-acylglycerols joined at oxygen 3 by a glycosidic linkage to a carbohydrate part (usually a mono-, di- or tri-saccharide). (Gene Ontology, GO_0019377)
response to fenofibrate: ABCB4
nitrogen utilization: LGSN
hormone secretion: EDN1, EDN3, EXOC3L1, FFAR4
  The regulated release of hormones, substances with a specific regulatory effect on a particular organ or group of cells. (Gene Ontology, GO_0046879)
dendritic cell cytokine production: SLAMF9
  Any process that contributes to cytokine production by a dendritic cell. (Gene Ontology, GO_0002371)
distal tubule morphogenesis: KLHL3, PKD1, WNK4
  The process in which the anatomical structures of a distal tubule are generated and organized. The distal tubule is a nephron tubule that begins at the macula densa and extends to the connecting tubule. (Gene Ontology, GO_0072156)
response to glucagon: ADCY8, CREB1, CRY1, GCGR
  Any process that results in a change in state or activity of a cell or an organism (in terms of movement, secretion, enzyme production, gene expression, etc.) as a result of a glucagon stimulus. (Gene Ontology, GO_0033762)
monocyte activation involved in immune response: DYSF
regulation of ligase activity: MID1IP1, NHEJ1, XRCC4
  Any process that modulates the frequency, rate or extent of ligase activity, the catalysis of the ligation of two substances with concomitant breaking of a diphosphate linkage, usually in a nucleoside triphosphate. Ligase is the systematic name for any enzyme of EC class 6. (Gene Ontology, GO_0051340)
Toll signaling pathway: MYD88, PALM3
  A series of molecular signals initiated by the binding of an extracellular ligand to the receptor Toll on the surface of a target cell, and ending with regulation of a downstream cellular process, e.g. transcription. (Gene Ontology, GO_0008063)
cellular response to cytochalasin B: ACTB
